ANKS4B
Homo sapiens, miEAA, miRTarBase mature

microRNAs (71):
- hsa-miR-106a-5p
- hsa-miR-106b-5p
- hsa-miR-1289
- hsa-miR-129-5p
- hsa-miR-1304-3p
- hsa-miR-143-3p
- hsa-miR-150-5p
- hsa-miR-17-5p
- hsa-miR-186-3p
- hsa-miR-20a-5p
- hsa-miR-20b-5p
- hsa-miR-23a-5p
- hsa-miR-23b-5p
- hsa-miR-2861
- hsa-miR-302a-3p
- hsa-miR-302b-3p
- hsa-miR-302c-3p
- hsa-miR-302d-3p
- hsa-miR-302e
- hsa-miR-3116
- hsa-miR-3198
- hsa-miR-335-5p
- hsa-miR-3680-5p
- hsa-miR-372-3p
- hsa-miR-373-3p
- hsa-miR-3940-5p
- hsa-miR-4294
- hsa-miR-4309
- hsa-miR-4438
- hsa-miR-4507
- hsa-miR-4534
- hsa-miR-4708-5p
- hsa-miR-4731-5p
- hsa-miR-4763-5p
- hsa-miR-4770
- hsa-miR-4772-3p
- hsa-miR-5001-3p
- hsa-miR-5089-5p
- hsa-miR-512-3p
- hsa-miR-519d-3p
- hsa-miR-520a-3p
- hsa-miR-520b-3p
- hsa-miR-520c-3p
- hsa-miR-520d-3p
- hsa-miR-520e-3p
- hsa-miR-520g-3p
- hsa-miR-520h
- hsa-miR-526b-3p
- hsa-miR-5589-5p
- hsa-miR-6088
- hsa-miR-619-5p
- hsa-miR-6504-3p
- hsa-miR-6506-5p
- hsa-miR-6514-5p
- hsa-miR-661
- hsa-miR-6747-3p
- hsa-miR-6750-3p
- hsa-miR-6778-3p
- hsa-miR-6807-5p
- hsa-miR-6817-3p
- hsa-miR-6839-3p
- hsa-miR-6873-3p
- hsa-miR-6890-3p
- hsa-miR-6894-3p
- hsa-miR-6895-3p
- hsa-miR-7110-3p
- hsa-miR-7151-3p
- hsa-miR-8055
- hsa-miR-8082
- hsa-miR-93-5p
- hsa-miR-939-3p
